Relations of Homo sapiens LEAP2 in curated interaction databases, through Pathway Commons

LEAP2 interacts with BTBD1 (BioGRID) [PMID 33961781]; GHSR (BioGRID) [PMID 32803260]; GNB2 (BioGRID) [PMID 33961781]; NISCH (BioGRID) [PMID 33961781]; PACS1 (BioGRID) [PMID 33961781]; PACS2 (BioGRID) [PMID 33961781]; PRSS8 (BioGRID) [PMID 33961781]; RMND1 (BioGRID) [PMID 33961781]; SMPDL3B (BioGRID) [PMID 33961781]; UBR3 (BioGRID) [PMID 33961781]; WDR37 (BioGRID) [PMID 33961781].